# NAFAMOSTAT

Organism: Homo sapiens
Source: Probes & Drugs

Targets (50):
- ADRA2C (adrenoceptor alpha 2C): biochemical pActivity 5.5
- CFB (complement factor B): inhibitor; covalent
- PRSS1 (serine protease 1): inhibitor; biochemical pActivity 7.77
- CHRM2 (cholinergic receptor muscarinic 2): cellular pActivity 4.92
- NPY1R (neuropeptide Y receptor Y1): biochemical pActivity 5.0
- LMNA (lamin A/C): biochemical pActivity 8.05
- GHSR (growth hormone secretagogue receptor): biochemical pActivity 4.68
- MAPT (microtubule associated protein tau): biochemical pActivity 4.85
- CHRM1 (cholinergic receptor muscarinic 1): biochemical pActivity 5.06
- ST14 (ST14 transmembrane serine protease matriptase): biochemical pActivity 10.7
- HRH3 (histamine receptor H3): biochemical pActivity 5.1
- FTO (FTO alpha-ketoglutarate dependent dioxygenase): biochemical pActivity 4.86
- NGFG: inhibitor; biochemical pActivity 6.19
- KCNH2 (potassium voltage-gated channel subfamily H member 2): biochemical pActivity 5.48
- F10 (coagulation factor X): inhibitor; biochemical pActivity 4.68
- TNF (tumor necrosis factor): other
- ADRA2B (adrenoceptor alpha 2B): biochemical pActivity 4.92
- ITGB3 (integrin subunit beta 3): biochemical pActivity 4.91
- TRPM7 (transient receptor potential cation channel subfamily M member 7): inhibitor
- HTR2B (5-hydroxytryptamine receptor 2B): cellular pActivity 4.54
- DRD3 (dopamine receptor D3): biochemical pActivity 5.34
- TPSAB1 (tryptase alpha/beta 1): inhibitor; biochemical pActivity 10.0
- ASIC3 (acid sensing ion channel subunit 3): blocker; biochemical pActivity 5.6
- F2 (coagulation factor II, thrombin): inhibitor; biochemical pActivity 6.13
- PRSS8 (serine protease 8): inhibitor; covalent
- ASIC2 (acid sensing ion channel subunit 2): blocker; biochemical pActivity 4.2
- ASIC1 (acid sensing ion channel subunit 1): blocker; biochemical pActivity 4.9
- ADRA1A (adrenoceptor alpha 1A): cellular pActivity 4.82
- HGFAC (HGF activator): biochemical pActivity 7.6; cellular pActivity 6.82
- ADORA3 (adenosine A3 receptor): biochemical pActivity 4.68
- ALDH1A1 (aldehyde dehydrogenase 1 family member A1): biochemical pActivity 4.65
- DRD2 (dopamine receptor D2): biochemical pActivity 4.7
- SLC6A3 (solute carrier family 6 member 3): biochemical pActivity 5.55
- F12 (coagulation factor XII): inhibitor; biochemical pActivity 6.98
- GABRA1 (gamma-aminobutyric acid type A receptor subunit alpha1): biochemical pActivity 5.46
- HTR3A (5-hydroxytryptamine receptor 3A): biochemical pActivity 4.85
- CHRM3 (cholinergic receptor muscarinic 3): biochemical pActivity 4.82
- TMPRSS2 (transmembrane serine protease 2): inhibitor; covalent; biochemical pActivity 7.0
- SLC6A4 (solute carrier family 6 member 4): biochemical pActivity 5.09
- MLNR (motilin receptor): biochemical pActivity 4.57
- C1R (complement C1r): inhibitor; biochemical pActivity 4.92
- ICAM1 (intercellular adhesion molecule 1): inhibitor
- AR (androgen receptor): biochemical pActivity 4.92
- ITGA2B (integrin subunit alpha 2b): biochemical pActivity 4.91
- PLG (plasminogen): biochemical pActivity 6.39
- MAOA (monoamine oxidase A): biochemical pActivity 4.85
- HPN (hepsin): biochemical pActivity 9.28; cellular pActivity 8.3
- OPRK1 (opioid receptor kappa 1): biochemical pActivity 4.77
- GRIN1 (glutamate ionotropic receptor NMDA type subunit 1): biochemical pActivity 6.54
- C1S (complement C1s): biochemical pActivity 7.2
